Organism: Homo sapiens
Source: Harmonizome dataset PFOCR Pathway Figure Associations 2023
Set type: pathway

Genes (9):
CNBP, EGR1, ENO1, GLUL, GM2A, HSPA9, RPLP2, TP53, ZNF148

Set: PMC2579774__F4
HIV-1 infected astrocytes and the microglial proteome (Pathway Figure Optical Character Recognition, )
Study: PMC2579774
Link: https://pfocr.wikipathways.org/figures/PMC2579774__F4.html
